# Netherton syndrome ORPHA:634

Organism: Homo sapiens
Source: Enrichr library Orphanet Augmented 2021
Set type: genes associated with a disease
Resource: http://www.orphadata.org/

Genes (101):
- ADGRF4 (adhesion G protein-coupled receptor F4)
- ALDH3B2 (aldehyde dehydrogenase 3 family member B2)
- ARHGEF16 (Rho guanine nucleotide exchange factor 16)
- ATP12A (ATPase H+/K+ transporting non-gastric alpha2 subunit)
- C1orf116 (chromosome 1 open reading frame 116)
- CALML3 (calmodulin like 3)
- CALML5 (calmodulin like 5)
- CBLC (Cbl proto-oncogene C)
- CD164L2 (CD164 molecule like 2)
- CDH3 (cadherin 3)
- CDS1 (CDP-diacylglycerol synthase 1)
- CGN (cingulin)
- CKMT1A (creatine kinase, mitochondrial 1A)
- CKMT1B (creatine kinase, mitochondrial 1B)
- CLCA2 (chloride channel accessory 2)
- CLCA4 (chloride channel accessory 4)
- CRCT1 (cysteine rich C-terminal 1)
- CRNN (cornulin)
- CWH43 (cell wall biogenesis 43 C-terminal homolog)
- CXADR (CXADR cell adhesion molecule)
- DMKN (dermokine)
- DSG1 (desmoglein 1)
- DSP (desmoplakin)
- DUOXA1 (dual oxidase maturation factor 1)
- EPHX3 (epoxide hydrolase 3)
- EPN3 (epsin 3)
- ESRP1 (epithelial splicing regulatory protein 1)
- FAM25A (family with sequence similarity 25 member A)
- FGFBP1 (fibroblast growth factor binding protein 1)
- FGFR3 (fibroblast growth factor receptor 3)
- FOXN1 (forkhead box N1)
- FUT3 (fucosyltransferase 3 (Lewis blood group))
- FXYD3 (FXYD domain containing ion transport regulator 3)
- GJB3 (gap junction protein beta 3)
- GJB4 (gap junction protein beta 4)
- GJB5 (gap junction protein beta 5)
- GPR87 (G protein-coupled receptor 87)
- GRB7 (growth factor receptor bound protein 7)
- GRHL2 (grainyhead like transcription factor 2)
- GRHL3 (grainyhead like transcription factor 3)
- IL20RA (interleukin 20 receptor subunit alpha)
- INAVA (innate immunity activator)
- IRF6 (interferon regulatory factor 6)
- IVL (involucrin)
- KLK13 (kallikrein related peptidase 13)
- KLK8 (kallikrein related peptidase 8)
- KRT14 (keratin 14)
- KRT16 (keratin 16)
- KRT17 (keratin 17)
- KRT6A (keratin 6A)
- KRT6B (keratin 6B)
- KRT6C (keratin 6C)
- KRT78 (keratin 78)
- KRTDAP (keratinocyte differentiation associated protein)
- LAD1 (ladinin 1)
- LGALS7 (galectin 7)
- LGALS7B (galectin 7B)
- LRATD1 (LRAT domain containing 1)
- LY6D (lymphocyte antigen 6 family member D)
- MAL2 (mal, T cell differentiation protein 2)
- MYO5B (myosin VB)
- OVOL1 (ovo like transcriptional repressor 1)
- OVOL2 (ovo like zinc finger 2)
- PCDH1 (protocadherin 1)
- PGLYRP3 (peptidoglycan recognition protein 3)
- PKP1 (plakophilin 1)
- PKP3 (plakophilin 3)
- PLA2G3 (phospholipase A2 group III)
- POF1B (POF1B actin binding protein)
- PPL (periplakin)
- PRSS8 (serine protease 8)
- RAB25 (RAB25, member RAS oncogene family)
- RASSF10 (Ras association domain family member 10)
- RNASE7 (ribonuclease A family member 7)
- RPTN (repetin)
- S100A14 (S100 calcium binding protein A14)
- S100A7 (S100 calcium binding protein A7)
- SACK1B (scaffolding CK1 anchoring protein B)
- SCEL (sciellin)
- SCNN1B (sodium channel epithelial 1 subunit beta)
- SDR16C5 (short chain dehydrogenase/reductase family 16C member 5)
- SDR9C7 (short chain dehydrogenase/reductase family 9C member 7)
- SEMA3F (semaphorin 3F)
- SERPINB13 (serpin family B member 13)
- SERPINB3 (serpin family B member 3)
- SERPINB4 (serpin family B member 4)
- SERPINB5 (serpin family B member 5)
- SFN (stratifin)
- SLURP1 (secreted LY6/PLAUR domain containing 1)
- SPINK5 (serine peptidase inhibitor Kazal type 5)
- SPRR1A (small proline rich protein 1A)
- SPRR1B (small proline rich protein 1B)
- SPRR2A (small proline rich protein 2A)
- SPRR2D (small proline rich protein 2D)
- SPRR2E (small proline rich protein 2E)
- SPRR3 (small proline rich protein 3)
- TMPRSS11E (transmembrane serine protease 11E)
- TMPRSS11F (transmembrane serine protease 11F)
- TRIM29 (tripartite motif containing 29)
- WFDC5 (WAP four-disulfide core domain 5)
- ZNF750 (zinc finger protein 750)
